Organism: Rattus norvegicus
Source: Rat Genome Database disease ontology annotations
Evidence codes: ISO sequence orthology

Genes annotated directly (1):
- Cenpe (centromere protein E): ISO from OMIM; ISO from ClinVar PMID:24748105

Disease: primary autosomal recessive microcephaly 13
A primary autosomal recessive microcephaly that has material basis in homozygous or compound heterozygous mutation in the CENPE gene on chromosome 4q24.
Identifier: DOID:0070283
Synonyms: CENPE-RELATED CONDITION; MCPH13
Parent terms: is a autosomal recessive primary microcephaly
